delayed onset of protein localization to nucleoplasm during cellular response to hydrogen peroxide
Schizosaccharomyces pombe, PomBase single-locus phenotype annotations

A cell phenotype observed in the vegetative growth phase of the life cycle in which the localization of a protein to the nucleoplasm begins later than normal during a cellular response to hydrogen peroxide.

Identifier: FYPO:0002536
Synonyms: delayed onset of protein localisation to nucleoplasm during cellular response to hydrogen peroxide; delayed onset of protein localization to nucleoplasm during cellular response to H2O2; delayed onset of protein localization to nucleoplasm during cellular response to hydrogen peroxide during vegetative growth; delayed protein localization to nucleoplasm during cellular response to hydrogen peroxide
Parent terms: is a delayed onset of protein localization to nucleoplasm; is a abnormal protein localization to nucleoplasm during cellular response to hydrogen peroxide; is a delayed onset of protein localization to mitotic spindle

Genes whose perturbation gives this phenotype (4):
- cdc2 (cyclin-dependent protein kinase Cdk1/Cdc2): cdc2-as (amino_acid_mutation, Not assayed or wild type, microscopy) PMID:22918952
- clp1 (Cdc14 family protein phosphatase Clp1): clp1-3A (amino_acid_mutation, Not assayed or wild type, microscopy) PMID:22918952; clp1-6A-b (amino_acid_mutation, Not assayed or wild type, microscopy) PMID:22918952
- pmk1 (MAP kinase Pmk1): pmk1delta (deletion, microscopy) PMID:22918952
- rad3 (ATR checkpoint kinase Rad3): rad3delta (deletion, microscopy) PMID:22918952
